Organism: Homo sapiens
Source: Harmonizome dataset DISEASES Text-mining Gene-Disease Association Evidence Scores
Set type: disease
Association: gene-disease associations from automated text-mining of biomedical literature
Measurement: association by text-mining

Genes (20):
RNGTT, CCT2, MUTYH, MARK3, MSH2, CHGA, KRT7, SCN10A, CDX2, SMUG1, DNMT3B, KRAS, CD80, CD40LG, CD40, MLH1, B2M, FGF2, NRAS, HRAS

Gene set: cecum cancer
A large intestine cancer that is located_in the cecum. (Human Disease Ontology, DOID_1521)
